Organism: Caenorhabditis elegans
Source: Alliance of Genome Resources disease annotations
Evidence codes: IEA electronic annotation

Associated genes (29):
- parp-1 (Poly): implicated via orthology, IEA based on PARP1 (Hsa)
- bir-2 (Baculoviral IAP repeat-containing protein bir-2): marker via orthology, IEA based on Birc5 (Rno)
- egl-15 (Myoblast growth factor receptor egl-15;receptor protein-tyrosine kinase): implicated via orthology, IEA based on FGFR2 (Hsa)
- K03B8.6 (uncharacterized protein): marker via orthology, IEA based on Mmp9 (Rno)
- ost-1 (Kazal-like domain-containing protein;SPARC): marker via orthology, IEA based on Sparc (Rno)
- cyd-1 (G1/S-specific cyclin-D): implicated via orthology, IEA based on CCND2 (Hsa) | marker via orthology, IEA based on CCND2 (Hsa)
- xpo-1 (Exportin-1 C-terminal domain-containing protein;Importin N-terminal domain-containing protein): marker via orthology, IEA based on XPO1 (Hsa)
- piit-1 (BPTI/Kunitz inhibitor domain-containing protein): marker via orthology, IEA based on SPINT1 (Hsa)
- sli-1 (E3 ubiquitin-protein ligase CBL): implicated via orthology, IEA based on CBLB (Hsa) | marker via orthology, IEA based on CBLB (Hsa)
- bir-1 (Chromosomal passenger complex protein bir-1): marker via orthology, IEA based on Birc5 (Rno)
- brc-1 (Breast cancer type 1 susceptibility protein homolog;RING-type E3 ubiquitin transferase BRCA1): marker via orthology, IEA based on BRCA1 (Hsa)
- mlt-11 (Papilin): marker via orthology, IEA based on SPINT1 (Hsa)
- atgp-1 (Aamy domain-containing protein;alpha-glucosidase): marker via orthology, IEA based on SLC3A2 (Hsa)
- zmp-3 (Matrix metalloproteinase-C): marker via orthology, IEA based on Mmp9 (Rno)
- tag-290 (BPTI/Kunitz inhibitor domain-containing protein): marker via orthology, IEA based on SPINT1 (Hsa)
- let-23 (Receptor tyrosine-protein kinase let-23;receptor protein-tyrosine kinase): marker via orthology, IEA based on ERBB2 (Hsa), ERBB3 (Hsa), ERBB4 (Hsa)
- jmjd-2 (Lysine-specific demethylase 4): marker via orthology, IEA based on KDM4A (Hsa), KDM4C (Hsa)
- cec-1 (Chromo domain-containing protein cec-1): marker via orthology, IEA based on CBX7 (Hsa)
- plr-1 (putative E3 ubiquitin-protein ligase plr-1): implicated via orthology, IEA based on RNF43 (Hsa) | marker via orthology, IEA based on RNF43 (Hsa)
- rbr-2 (Lysine-specific demethylase rbr-2): marker via orthology, IEA based on KDM5A (Hsa)
- vha-11 (V-type proton ATPase subunit C): marker via orthology, IEA based on ATP6V1C1 (Hsa)
- mre-11 (Double-strand break repair protein mre-11): implicated via orthology, IEA based on MRE11 (Hsa)
- atgp-2 (Glycosyl hydrolase family 13 catalytic domain-containing protein): marker via orthology, IEA based on SLC3A2 (Hsa)
- set-16 (PHD-type domain-containing protein): marker via orthology, IEA based on KMT2C (Hsa)
- zmp-5 (Peptidase metallopeptidase domain-containing protein): marker via orthology, IEA based on MMP1 (Hsa), Mmp2 (Rno)
- let-60 (Ras protein let-60): implicated via orthology, IEA based on KRAS (Hsa)
- cki-2 (Cyclin-dependent kinase inhibitor domain-containing protein): marker via orthology, IEA based on CDKN1A (Hsa)
- zmp-2 (Matrix metalloproteinase-B): marker via orthology, IEA based on Mmp9 (Rno)
- F30F8.9 (Letm1 RBD domain-containing protein): marker via orthology, IEA based on LETMD1 (Hsa)

Further genes annotated to more specific terms (35):
- aat-1 (Large neutral amino acids transporter small subunit 1)
- aat-2 (Amino Acid Transporter)
- aat-3 (Large neutral amino acids transporter small subunit 1)
- abt-2 (ABC transporter domain-containing protein)
- alr-1 (Homeobox ARX homolog alr-1)
- apr-1 (Adenomatous polyposis coli protein;Adenomatous polyposis coli protein-related protein 1)
- C05D9.3 (Integrin beta epidermal growth factor-like domain-containing protein;putative integrin beta-like protein C05D9.3)
- C50F2.5 (Tyrosine-protein phosphatase domain-containing protein)
- cdk-12 (Cyclin-dependent kinase 12)
- ceh-53 (Homeobox domain-containing protein)
- ctl-1 (Catalase-2)
- ctl-2 (Peroxisomal catalase 1)
- ctl-3 (Catalase)
- F38H4.4 (Tyrosine-protein phosphatase domain-containing protein)
- F55F8.7 (Protein-tyrosine-phosphatase)
- gpx-1 (Glutathione peroxidase 1)
- gpx-2 (Glutathione peroxidase;Glutathione peroxidase 2)
- gpx-3 (Glutathione peroxidase 3)
- gpx-6 (Glutathione peroxidase)
- gpx-7 (Glutathione peroxidase)
- let-526 (ARID domain-containing protein)
- mkk-4 (MAP kinase kinase mkk-4)
- pat-3 (Integrin beta pat-3)
- plc-1 (1-phosphatidylinositol 4,5-bisphosphate phosphodiesterase epsilon-1;Phosphoinositide phospholipase C)
- pmk-1 (Mitogen-activated protein kinase pmk-1)
- pmk-2 (Mitogen-activated protein kinase pmk-2;mitogen-activated protein kinase)
- pole-1 (DNA polymerase epsilon catalytic subunit)
- rac-2 (Ras-related protein rac-2)
- rnst-2 (Ribonuclease T2 protein rnst-2)
- rtel-1 (Regulator of telomere elongation helicase 1 homolog)
- sek-6 (mitogen-activated protein kinase kinase)
- sta-1 (Signal transducer and activator of transcription 1)
- T13H5.1 (Receptor-type tyrosine-protein phosphatase kappa;Receptor-type tyrosine-protein phosphatase mu;protein-tyrosine-phosphatase)
- tra-1 (Sex-determining transformer protein 1)
- ubr-5 (E3 ubiquitin-protein ligase UBR5)

Disease: stomach carcinoma
A stomach cancer that is located in the stomach.
Identifier: DOID:5517
Synonyms: cancer of the stomach; carcinoma of stomach; gastric carcinoma
Parent terms: is a stomach cancer; is a carcinoma
Child terms with annotated genes: gastric adenocarcinoma (38)
